Organism: Mus musculus (genes given as human orthologs)
Source: Harmonizome dataset MPO Gene-Phenotype Associations
Set type: phenotype
Association: gene-phenotype associations from phenotyping studies of knockout mice
Measurement: association by various assays depending on phenotype

Genes (2):
CEBPE, SIGLEC8

Set: abnormal eosinophil differentiation
atypical production of or inability to produce the immature or mature forms of a granular leukocyte with a nucleus that usually has two lobes connected by one or more slender threads of chromatin, and cytoplasm containing coarse, round granules that are uniform in size and which can be stained by the dye eosin and is involved in clearance of parasitic infections and in allergic reactions (Mammalian Phenotype Ontology, MP_0002443)
Link: http://www.informatics.jax.org/searches/Phat.cgi?id=MP:0002443
